# regulation of stress fiber assembly

Organism: Homo sapiens
Source: miEAA, miRPathDB GO Biological process mature

microRNAs (20):
- hsa-miR-1-3p
- hsa-miR-101-3p
- hsa-miR-125b-1-3p
- hsa-miR-126-3p
- hsa-miR-133a-5p
- hsa-miR-133b
- hsa-miR-135a-5p
- hsa-miR-135b-5p
- hsa-miR-138-5p
- hsa-miR-144-5p
- hsa-miR-146a-5p
- hsa-miR-148a-3p
- hsa-miR-200b-3p
- hsa-miR-200c-3p
- hsa-miR-206
- hsa-miR-221-3p
- hsa-miR-224-5p
- hsa-miR-30c-5p
- hsa-miR-31-5p
- hsa-miR-625-3p
